IL24 (Homo sapiens): relations recorded in curated interaction databases

IL24 interacts with AKT1 (IntAct/BioGRID) [PMID 25640309]; APC (IntAct/BioGRID) [PMID 25640309]; ATM (IntAct/BioGRID) [PMID 25640309]; BAG4 (IntAct/BioGRID) [PMID 25640309]; BECN1 (BioGRID) [PMID 20406981]; CASP8 (IntAct/BioGRID) [PMID 25640309]; CCR5 (IntAct/BioGRID) [PMID 21988832]; CHEK2 (IntAct/BioGRID) [PMID 25640309]; CLU (BioGRID) [PMID 21732348]; CTBP2 (BioGRID) [PMID 30585266]; DCD (IntAct/BioGRID) [PMID 21988832]; EIF2AK2 (BioGRID) [PMID 15851010]; ESR2 (IntAct/BioGRID) [PMID 25640309]; FBXW7 (IntAct/BioGRID) [PMID 25640309]; HMMR (IntAct/BioGRID) [PMID 25640309]; HRAS (IntAct/BioGRID) [PMID 25640309]; IL20RA (HPRD) [PMID 11706020]; KRAS (IntAct/BioGRID) [PMID 25640309]; LSP1 (IntAct/BioGRID) [PMID 25640309]; NOTCH2 (IntAct/BioGRID) [PMID 25640309]; PALB2 (IntAct/BioGRID) [PMID 25640309]; PARP1 (IntAct/BioGRID) [PMID 25640309]; PIK3CA (IntAct/BioGRID) [PMID 25640309]; PTEN (IntAct/BioGRID) [PMID 25640309]; RAD51 (IntAct/BioGRID) [PMID 25640309].
IL24 interacts with RARG (IntAct/BioGRID) [PMID 21988832]; RB1CC1 (IntAct/BioGRID) [PMID 25640309]; RIPK3 (BioGRID) [PMID 29883609]; S100P (BioGRID) [PMID 36233301]; SMAD4 (IntAct/BioGRID) [PMID 25640309]; UBE3A (BioGRID) [PMID 32545848].